Transcription factor: ZNF239 (zinc finger protein 239)
Species: Homo sapiens
Database: ChEA3, GTEx co-expression library
Content: the 300 genes whose expression follows the factor's most closely across GTEx samples

Co-expressed genes (300):
TRMT5 EEF2KMT SDAD1 LARS1 ERCC4 GEMIN6 NME7 ZNF583 POLR3D ZNF485 PMS1 YAE1 ZNF565 GOSR2 POLR1A RIOK2 NECTIN3 RPF2 LINC00662 EMC1 SUPT3H ZRANB3 FERRY3 C10orf88 ZPR1
CCT7 IARS1 SP2-AS1 EEF1E1 DCAF13 MTNAP1 JRKL TNPO1 PRKD1 RXYLT1 YY2 GNPNAT1 ZBTB38 RPL26L1 MRPL3 ICE1 ZNF501 IFT70A MORC2 AK6 ARL14EP UTP4 ZSCAN20 THAP1 RCN1
WDR3 ZDHHC4 GART ABCF2 C8orf48 BCCIP RPGRIP1L TASOR2 NDUFAF2 EIF2AK4 GPATCH4 BOD1 FRMD4B ZNF570 SENP8 IRAK1BP1 DPY19L2P3 ZNF132 C19orf44 PHOSPHO2 GSPT2 BAZ1B UTP20 EIF2S2 FAM114A2
ZNF879 EPRS1 WDR35 ZSCAN21 RNF214 TOMM5 RASSF8 TMCC1-DT ELAVL1 SSB DNAAF10 MAK16 ELAC1 GTF2H1 NUDCD1 ZKSCAN2 DDX10 CALU LYRM4-AS1 TSR1 ZNF214 NUFIP1 EEF1AKMT1 UFSP1 TSLIG3A
ZMYM4 MRPL36 THUMPD3 FAM86JP DOLK FKBP14 ALDH1L2 IPO5 ESF1 NIFK FSIP1 DDX50 SACS ZNF569 LINC00452 EIF2S1 HDLBP POLR1B DNAJC24 GTPBP4 ZNF891 ZNF70 METTL1 FAM86DP XPOT
NOL10 LINC00941 TAF1A TMEM263 DCBLD2 CCT3 SNX19 WDCP PNO1 HEATR1 MTREX RPS6KC1 CUL2 TRAM2 JMJD1C-AS1 DNAJC21 ZNF502 ERGIC2 ZKSCAN5 RRS1 PTPMT1 BMI1 DHX33 CREB3 IGF2BP1
KIAA1586 MOCS3 UTP23 GAS6-DT MED7 RAB30-DT IFT56 PCGF6 TWNK ZNF507 RAD51D TIPIN VIRMA SRM CDKL3 AEN TARS1 ZNF32-AS2 KPNB1 CHAMP1 TMA16 TEX261 BPNT2 THAP12 PCDHGA11
SSR3 GPX8 ZNF454 COA7 ANKRD28 PEX12 DCP1B CCT5 ZNF35 ZNF790 ABCE1 COPS8 BRIX1 ZNF614 ERCC8 GPR176 RASGEF1B ZNF829 TSEN2 LINC01204 BYSL UBFD1 ZSCAN29 SH3BP2 HOXC8
PDCD11 PIK3C2B MKRN2 ZNF578 PCDHGB4 UGDH-AS1 CCT4 UGGT1 DNAJC2 CMSS1 BNIP1 ZNF197 CHML TRNT1 WDR12 HECA TBC1D19 TRIM32 HLCS MBTPS2 RRP1B C6orf120 ANKRD61 FBXO22 STRAP
LRP12 GNAS-AS1 POLK SNRPB2 N4BP1 ZNF518B EIF5A2 URB2 PSMG1 ZNF22-AS1 UTP14C MPZL3 MSANTD4 IPO4 ZNF385A LINC00619 CCT6A SNAPC1 DNAJC10 TIGD6 PACRGL MARK2 USP14 PFDN4 ZNF280C
GUSBP5 CTU2 MARS1 DHX57 ALG1 ATIC NUP35 RHBDD1 MILIP ARSJ RAD50 SEC23A EDA2R DNAAF2 DCAF10 CWC27 NCBP1 ZNF573 AARSD1 PSMC3IP ZNF391 PTRH2 IPO7 SLC38A6 ZSCAN23
MCFD2 MRTO4 STEAP1 CCT2 ZBED8L NAA35 IFT38 CUL1 HDAC2 ZNF322 CFAP97 AZI2 SLC38A9 KLF3 METTL6 IPO9 WDR5 RPL7L1 SDAD1P1 NLE1 NBAS ERCC2 POGLUT2 STT3A UBIAD1
